GO term: cytoplasmic side of plasma membrane
Species: Canis lupus familiaris
Database: Gene Ontology annotations
Description: The leaflet of the plasma membrane that faces the cytoplasm, including any protein embedded in, attached to, or peripherally associated with it.
Identifier: GO:0009898
Synonyms: internal leaflet of plasma membrane; internal side of plasma membrane
Parent terms: is a cytoplasmic side of membrane; part of plasma membrane
Child terms with annotated genes: extrinsic component of cytoplasmic side of plasma membrane (39); cytoplasmic side of apical plasma membrane (3)
Aspect: cellular component
Evidence codes: IBA biological aspect of ancestor; IEA electronic annotation; ISS sequence or structural similarity

Genes annotated directly (5):
- PPP3CA (protein phosphatase 3 catalytic subunit alpha): colocalizes with, IEA
- GNAQ (G protein subunit alpha q): located in, IEA; ISS
- GNAI2 (G protein subunit alpha i2): located in, ISS; IEA
- RHOA (ras homolog family member A): located in, ISS
- CYLD (CYLD lysine 63 deubiquitinase): colocalizes with, IEA

Genes annotated directly: located in, IEA (47):
AKAP5, ANK1, ASPSCR1, BIRC2, CDH1, DLG1, DSG1, EFCAB7, ESYT3, FER, FERMT2, FES, G6PD, GEM, GNAI1, GNAI3, HCK, IQGAP1, KRAS, LDLRAP1, MAP2K2, MIEN1, MTSS1, MTSS2, MYH9,
NLRP10, PGM5, PKP4, PLCD3, PLCD4, PRMT8, PTEN, PTPN22, PTPN4, PTPN7, RACGAP1, RASA3, RASGRP4, RNF31, SAMD12, SNX18, STAC, STAC2, SYAP1, TH, TRAF2, TRAF3

Genes annotated directly: is active in, IBA (6):
RGS21, RGS16, RGS5, RGS4, RGS13, RGS18

Genes annotated directly: is active in, IBA | located in, IEA (10):
AJAP1, CHMP4A, CHMP4B, CHMP4C, CHMP7, GM2A, PTPN3, RGS1, RGS2, TRAF5

Genes annotated directly: is active in, IEA (8):
GNA12 MYO1F JAK2 KAT2A GNA11 SOCS3 JAK1 CGAS

Further genes annotated to more specific terms (34):
GNG4, GNB2, GNB1, GNAL, MYD88, A0A8I3RYN2, GNG14, GNG13, GNAT1, GNG11, A0A8I3PWP4, FRMD6, GNAZ, GNGT1, LOC119877015, C2CD2L, JAK3, GNB4, GNB3, A0A8I3QD34, GNAS, GPR88, GNA13, GNA14, FRMD1,
PLEKHA4, GNG8, GNAT3, GNG2, GNA15, GNAT2, GNGT2, GNAO1, GNG3
